# melanocyte, large intestine

Organism: Homo sapiens
Source: Human Reference Atlas ASCT+B tables
Organ: large intestine

Gene markers (3):
melanA, S100, SOX10

Protein markers (3):
melanA, S100, SOX10

Located in: epithelium; epidermis
